microRNA set: RP11-169N13.4
Species: Homo sapiens
Database: miEAA, NPInter mature

microRNAs (1):
hsa-miR-212-5p
